Organism: Homo sapiens
Source: miEAA, GO Annotations indirect mature

microRNAs (163):
hsa-miR-4688, hsa-miR-5008-5p, hsa-miR-887-5p, hsa-miR-877-3p, hsa-miR-370-5p, hsa-miR-4751, hsa-miR-1250-3p, hsa-miR-527, hsa-miR-3173-3p, hsa-miR-302f, hsa-miR-6758-3p, hsa-miR-150-5p, hsa-miR-302b-3p, hsa-miR-4267, hsa-miR-3689c, hsa-miR-6778-5p, hsa-miR-302e, hsa-miR-513c-5p, hsa-miR-486-3p, hsa-miR-302a-3p, hsa-miR-132-3p, hsa-miR-30b-3p, hsa-miR-4310, hsa-miR-8070, hsa-miR-4329,
hsa-miR-548ag, hsa-miR-4446-3p, hsa-miR-3689b-3p, hsa-miR-7155-3p, hsa-miR-15b-3p, hsa-miR-9-5p, hsa-miR-3650, hsa-miR-5589-5p, hsa-miR-106a-5p, hsa-miR-122-5p, hsa-miR-7106-5p, hsa-miR-505-5p, hsa-miR-373-3p, hsa-miR-548ai, hsa-miR-193b-3p, hsa-miR-3689a-3p, hsa-miR-6779-5p, hsa-miR-519d-3p, hsa-miR-17-5p, hsa-miR-548ba, hsa-miR-520e-3p, hsa-miR-25-3p, hsa-miR-4428, hsa-let-7f-5p, hsa-miR-197-3p,
hsa-miR-484, hsa-miR-5687, hsa-miR-5579-3p, hsa-miR-4722-5p, hsa-miR-940, hsa-miR-6871-5p, hsa-miR-570-5p, hsa-miR-3122, hsa-miR-450a-1-3p, hsa-miR-4478, hsa-miR-4747-5p, hsa-miR-320a-3p, hsa-miR-4316, hsa-miR-5196-5p, hsa-miR-5004-5p, hsa-miR-324-3p, hsa-miR-6780a-5p, hsa-miR-1296-5p, hsa-miR-6814-5p, hsa-miR-3913-5p, hsa-miR-4731-5p, hsa-miR-1294, hsa-miR-6788-5p, hsa-miR-4768-3p, hsa-miR-20a-5p,
hsa-miR-671-5p, hsa-miR-5690, hsa-miR-485-5p, hsa-miR-6883-5p, hsa-miR-526b-3p, hsa-miR-514b-5p, hsa-miR-4728-5p, hsa-miR-665, hsa-miR-4524a-3p, hsa-miR-4538, hsa-miR-520c-3p, hsa-miR-338-3p, hsa-miR-548aw, hsa-miR-6785-5p, hsa-miR-6884-5p, hsa-miR-4453, hsa-miR-6771-5p, hsa-miR-1301-3p, hsa-miR-302c-3p, hsa-miR-6811-3p, hsa-miR-1305, hsa-miR-1273h-5p, hsa-miR-4745-5p, hsa-miR-30c-1-3p, hsa-miR-520d-3p,
hsa-miR-5011-5p, hsa-miR-6821-5p, hsa-miR-3929, hsa-miR-149-5p, hsa-miR-214-5p, hsa-miR-30c-2-3p, hsa-miR-520a-3p, hsa-miR-6507-5p, hsa-miR-4257, hsa-miR-518a-5p, hsa-miR-6799-5p, hsa-miR-512-3p, hsa-miR-7977, hsa-miR-1827, hsa-miR-6867-5p, hsa-miR-124-3p, hsa-miR-190a-3p, hsa-miR-1285-5p, hsa-miR-520b-3p, hsa-miR-335-5p, hsa-miR-3192-5p, hsa-miR-7157-5p, hsa-miR-302d-3p, hsa-miR-3136-3p, hsa-miR-3158-3p,
hsa-miR-331-3p, hsa-miR-6746-5p, hsa-miR-627-3p, hsa-miR-106b-5p, hsa-miR-335-3p, hsa-miR-6891-5p, hsa-miR-153-5p, hsa-miR-32-3p, hsa-miR-5088-5p, hsa-miR-1193, hsa-miR-20b-5p, hsa-miR-6893-5p, hsa-miR-7-5p, hsa-miR-4741, hsa-miR-149-3p, hsa-miR-6818-5p, hsa-miR-6513-5p, hsa-miR-6808-5p, hsa-miR-6514-3p, hsa-miR-24-3p, hsa-miR-520h, hsa-miR-4649-3p, hsa-miR-186-3p, hsa-miR-7851-3p, hsa-miR-1224-5p,
hsa-miR-4481, hsa-miR-4284, hsa-miR-1233-5p, hsa-miR-6743-5p, hsa-miR-92a-3p, hsa-miR-372-3p, hsa-miR-490-3p, hsa-miR-2467-3p, hsa-miR-520g-3p, hsa-miR-219b-3p, hsa-miR-4675, hsa-miR-93-5p, hsa-miR-7160-5p

microRNA set: cytokinetic process (GO:0032506)
